# negative regulation of telomere maintenance

Organism: Homo sapiens
Source: Harmonizome dataset GO Biological Process Annotations 2015
Set type: biological process

Any process that stops, prevents, or reduces the frequency, rate or extent of a process that affects and monitors the activity of telomeric proteins and the length of telomeric DNA. (Gene Ontology, GO_0032205)

Genes (10):
- ACD (ACD shelterin complex subunit and telomerase recruitment factor)
- TERF1 (telomeric repeat binding factor 1)
- TERF2 (telomeric repeat binding factor 2)
- PML (PML nuclear body scaffold)
- TERF2IP (TERF2 interacting protein)
- TINF2 (TERF1 interacting nuclear factor 2)
- PIF1 (PIF1 5'-to-3' DNA helicase)
- POT1 (protection of telomeres 1)
- ERCC4 (ERCC excision repair 4, endonuclease catalytic subunit)
- ERCC1 (ERCC excision repair 1, endonuclease non-catalytic subunit)

Link: http://amigo.geneontology.org/amigo/term/GO:0032205
